germinal proliferation center
Drosophila melanogaster, Alliance of Genome Resources curated wild-type expression

Structure formed by the male germline stem cells, cyst progenitor cells and the hub around which they are clustered and to which they are attached. It is located at the apical (blind) end of the testis.

Identifier: FBbt:00005259
Parent terms: is a multi-tissue structure; is a male-specific anatomical entity; part of testis
Child terms with annotated genes: male germline stem cell (46); cyst progenitor cell (24); germinal proliferation center hub (32)

Genes expressed here (8):
- RpS27A (Ribosomal protein S27A): (spermatogenesis, RNA in situ) PMID:23884444; (adult stage, RNA in situ) PMID:23884444
- shu (shutdown): (spermatogenesis, RNA in situ) PMID:10978289; (adult stage, RNA in situ) PMID:10978289
- cdi (center divider): (adult stage, in situ reporter) PMID:15169836
- bam (bag of marbles): (adult stage, immunohistochemistry) PMID:21145463
- lola (longitudinals lacking): (adult stage, RNA in situ) PMID:23159836; (spermatogenesis, RNA in situ) PMID:23159836
- RpL40 (Ribosomal protein L40): (adult stage, RNA in situ) PMID:23884444; (spermatogenesis, RNA in situ) PMID:23884444
- RecQ4 (RecQ4 helicase): (spermatogenesis, in situ reporter) PMID:18755177
- pcm (pacman): (adult stage, immunohistochemistry) PMID:18652574

Further genes annotated to more specific terms (68):
achi, AGO3, Apc2, apt, arm, aub, BigH1, chb, cher, chinmo, Dad, Delta, Diap1, dpp, dsx, E(bx), E(z), eIF4E1, ena, esg, eya, Fas3, Fmr1, fod, gbb,
gish, GlcAT-S, gskt, hh, His3, how, Hsp60C, Inx2, Iswi, Lam, LamC, Lar, Lasp, lin-28, Mad, Madm, magu, mav, Mgtor, mys, N, nanos, Nup153, Nup98-96, otu,
ovo, par-1, Phf7, phtf, piwi, Ptp61F, scny, shg, shv, Smn, Stat92E, stg, stil, tj, upd1, vas, zfh1, zfh2
